microRNA set: GO0016773 phosphotransferase activity alcohol group as acceptor
Species: Mus musculus
Database: miEAA, miRWalk GO mature

microRNAs (14):
- mmu-miR-24-3p
- mmu-let-7b-5p
- mmu-miR-34b-5p
- mmu-mir-100
- mmu-miR-301b-3p
- mmu-miR-297a-5p
- mmu-miR-9-5p
- mmu-miR-324-3p
- mmu-miR-181b-5p
- mmu-miR-181a-5p
- mmu-miR-19b-3p
- mmu-miR-15a-5p
- mmu-miR-26a-5p
- mmu-miR-758-3p
